Set: 1-acylglycerol-3-phosphate o-acyltransferase activity
Species: Homo sapiens
Database: Harmonizome dataset GO Molecular Function Annotations 2015
Description: Catalysis of the reaction: acyl-CoA + 1-acyl-sn-glycerol-3-phosphate = CoA + 1,2-diacyl-sn-glycerol-3-phosphate. (Gene Ontology, GO_0003841)
Link: http://amigo.geneontology.org/amigo/term/GO:0003841
Set type: molecular function

Genes (11):
- ABHD5 (abhydrolase domain containing 5, lysophosphatidic acid acyltransferase)
- AGPAT1 (1-acylglycerol-3-phosphate O-acyltransferase 1)
- AGPAT2 (1-acylglycerol-3-phosphate O-acyltransferase 2)
- AGPAT3 (1-acylglycerol-3-phosphate O-acyltransferase 3)
- AGPAT4 (1-acylglycerol-3-phosphate O-acyltransferase 4)
- AGPAT5 (1-acylglycerol-3-phosphate O-acyltransferase 5)
- GPAT3 (glycerol-3-phosphate acyltransferase 3)
- GPAT4 (glycerol-3-phosphate acyltransferase 4)
- LCLAT1 (lysocardiolipin acyltransferase 1)
- LPCAT2 (lysophosphatidylcholine acyltransferase 2)
- MBOAT2 (membrane bound glycerophospholipid O-acyltransferase 2)
